Organism: Homo sapiens
Source: TFLink, small- and large-scale evidence (part 2 of 4)

Targets, continued:
EGR4, EHBP1, EHBP1L1, EHD1, EHD4, EHF, EHHADH, EHMT1, EHMT2, EID1, EID2B, EID3, EIF1, EIF1AD, EIF1AX, EIF1B, EIF2A, EIF2AK1, EIF2AK2, EIF2AK3, EIF2AK4, EIF2B1, EIF2B2, EIF2B3, EIF2B4,
EIF2B5, EIF2D, EIF2S1, EIF2S2, EIF2S3, EIF3A, EIF3B, EIF3D, EIF3E, EIF3G, EIF3H, EIF3I, EIF3J, EIF3K, EIF3L, EIF3M, EIF4A1, EIF4A2, EIF4A3, EIF4B, EIF4E1B, EIF4E2, EIF4EBP1, EIF4EBP2, EIF4EBP3,
EIF4ENIF1, EIF4G1, EIF4G2, EIF4G3, EIF4H, EIF5, EIF5A, EIF5A2, EIF5B, EIF6, EIPR1, ELAVL1, ELAVL3, ELF1, ELF2, ELF4, ELK1, ELK4, ELL, ELL3, ELMO2, ELMOD2, ELMOD3, ELN, ELOA2,
ELOB, ELOC, ELOF1, ELOVL1, ELOVL2, ELOVL4, ELOVL5, ELOVL7, ELP1, ELP2, ELP3, ELP4, ELP5, ELP6, EMC1, EMC2, EMC3, EMC4, EMC6, EMC7, EMC8, EMC9, EMCN, EMD, EME1,
EMG1, EMILIN1, EML2, EML3, EML4, EML5, EML6, EMP3, EMSY, EN2, ENAH, ENDOG, ENDOV, ENGASE, ENHO, ENKUR, ENO1, ENOPH1, ENOSF1, ENOX1, ENOX2, ENPEP, ENPP3, ENPP4, ENSA,
ENTHD1, ENTPD3, ENTPD4, ENTPD5, ENTPD6, ENTPD7, ENTR1, ENY2, EOGT, EOLA1, EOLA2, EP300, EP400, EP400P1, EPB41, EPB41L1, EPB41L3, EPB41L4A, EPB41L4B, EPB41L5, EPC1, EPC2, EPCAM, EPDR1, EPG5,
EPGN, EPHA1, EPHA10, EPHA2, EPHA3, EPHA5, EPHA6, EPHB1, EPHB3, EPHB4, EPHX4, EPM2AIP1, EPN1, EPOR, EPRS1, EPS15, EPS15L1, EPS8, EPS8L2, EPSTI1, EPX, EQTN, ERAL1, ERAP1, ERAP2,
ERBB2, ERBIN, ERC1, ERC2, ERCC1, ERCC2, ERCC3, ERCC5, ERCC6, ERCC6L2, ERCC8, EREG, ERF, ERFL, ERG28, ERGIC1, ERGIC2, ERGIC3, ERH, ERI1, ERI2, ERI3, ERICH2, ERICH3, ERICH4,
ERICH5, ERICH6, ERICH6B, ERLEC1, ERLIN2, ERLN, ERMAP, ERN1, ERO1A, ERO1B, ERP29, ERP44, ERRFI1, ERV3-1, ERVK3-1, ERVMER34-1, ESAM, ESCO1, ESD, ESF1, ESPN, ESR1, ESR2, ESRP1, ESRP2,
ESRRA, ESS2, ESYT1, ESYT2, ESYT3, ETF1, ETFA, ETFB, ETFDH, ETHE1, ETNK1, ETNPPL, ETS1, ETS2, ETV1, ETV3, ETV7, EVC, EVI5, EVI5L, EVPL, EWSR1, EXD1, EXD2, EXD3,
EXO1, EXO5, EXOC1, EXOC1L, EXOC2, EXOC3L1, EXOC4, EXOC5, EXOC6, EXOC6B, EXOC8, EXOSC1, EXOSC10, EXOSC2, EXOSC3, EXOSC4, EXOSC5, EXOSC6, EXOSC7, EXOSC8, EXOSC9, EXT1, EXT2, EXTL2, EXTL3,
EYA1, EYA2, EYA3, EZH1, EZH2, EZHIP, EZR, F11R, F13A1, F13B, F2, F2R, F2RL1, F2RL2, F3, F5, F7, F8, FAABTP, FAAH, FAAP24, FABP12, FABP2, FABP4, FABP6,
FADS2, FAF1, FAF2, FAHD1, FAHD2A, FAIM, FAM110A, FAM111A, FAM114A1, FAM114A2, FAM117A, FAM117B, FAM120A, FAM120A2P, FAM120C, FAM124A, FAM131A, FAM133B, FAM135A, FAM135B, FAM13A, FAM13C, FAM149A, FAM149B1, FAM151A,
FAM151B, FAM156A, FAM161A, FAM161B, FAM162A, FAM168A, FAM168B, FAM169A, FAM171A1, FAM174A, FAM174B, FAM174C, FAM177A1, FAM177B, FAM178B, FAM182B, FAM184B, FAM185A, FAM187A, FAM193A, FAM193B, FAM199X, FAM204A, FAM216A, FAM216B,
FAM217A, FAM217B, FAM218A, FAM219A, FAM219B, FAM220A, FAM221B, FAM222B, FAM227A, FAM227B, FAM228B, FAM229B, FAM234B, FAM237A, FAM237B, FAM240B, FAM24B, FAM32A, FAM3A, FAM3B, FAM3C, FAM43A, FAM43B, FAM47E, FAM50B,
FAM53A, FAM53C, FAM76A, FAM76B, FAM81A, FAM86B1, FAM89A, FAM89B, FAM8A1, FAM91A1, FAM9A, FAN1, FANCA, FANCB, FANCC, FANCD2, FANCD2OS, FANCG, FANCI, FANCL, FANCM, FAP, FAR1, FARP1, FARP2,
FARS2, FARSA, FARSB, FASLG, FASN, FASTK, FASTKD1, FASTKD2, FASTKD3, FASTKD4, FASTKD5, FAT1, FAT3, FAT4, FAU, FBF1, FBH1, FBL, FBLN7, FBN1, FBXL12, FBXL13, FBXL14, FBXL17, FBXL18,
FBXL19, FBXL2, FBXL5, FBXL6, FBXL9P, FBXO10, FBXO11, FBXO15, FBXO16, FBXO17, FBXO22, FBXO25, FBXO28, FBXO3, FBXO30, FBXO31, FBXO32, FBXO33, FBXO34, FBXO36, FBXO38, FBXO4, FBXO42, FBXO43, FBXO45,
FBXO46, FBXO47, FBXO48, FBXO5, FBXO7, FBXO9, FBXW11, FBXW2, FBXW4, FBXW5, FBXW7, FBXW8, FBXW9, FCAMR, FCER1G, FCF1, FCGR2A, FCGRT, FCHO2, FCHSD2, FCMR, FCN3, FCRL1, FCRL3, FCRLA,
FCRLB, FDPS, FDX2, FDXACB1, FDXR, FECH, FEM1A, FEM1B, FEM1C, FEN1, FERD3L, FERRY3, FETUB, FEV, FEZ2, FEZF1, FGB, FGD2, FGD3, FGD4, FGD6, FGF19, FGF22, FGF3, FGF5,
FGF9, FGFR1OP2, FGGY, FGL2, FHAD1, FHIP1A, FHIP1B, FHIP2B, FHIT, FHL1, FHL2, FICD, FIGN, FILIP1, FILIP1L, FIMP1, FIP1L1, FIRRM, FIS1, FITM2, FKBP10, FKBP11, FKBP14, FKBP15, FKBP1B,
FKBP1C, FKBP2, FKBP3, FKBP4, FKBP7, FKBP8, FKBP9, FKRP, FKSG49, FKTN, FLAD1, FLCN, FLI1, FLII, FLNC, FLOT1, FLOT2, FLRT2, FLRT3, FLT3LG, FLVCR1, FLVCR2, FLYWCH1, FLYWCH2, FMC1,
FMN1, FMN2, FMNL1, FMNL2, FMO2, FMO3, FMO5, FMR1, FN3K, FNBP1, FNBP1L, FNBP4, FNDC3A, FNDC3B, FNDC4, FNDC8, FNDC9, FNIP1, FNIP2, FNTB, FOLH1, FOLR1, FOLR3, FOS, FOSB,
FOSL1, FOSL2, FOXA1, FOXA2, FOXA3, FOXB1, FOXC1, FOXD1, FOXD3, FOXE1, FOXF2, FOXG1, FOXI2, FOXK1, FOXK2, FOXM1, FOXN1, FOXN2, FOXO3, FOXP1, FOXP2, FOXR1, FOXRED1, FOXRED2, FPGS,
FPGT, FRA10AC1, FRAS1, FRAT2, FRG1, FRMD3, FRMD4B, FRMD5, FRMD6, FRMPD4, FRRS1, FRS3, FRYL, FSAF1, FSBP, FSCN1, FSD1L, FSIP1, FSIP2, FSTL3, FSTL4, FSTL5, FTCDNL1, FTH1, FTL,
FTMT, FTSJ1, FUBP1, FUBP3, FUCA1, FUCA2, FUNDC1, FUNDC2, FUS, FUT1, FUT2, FUT4, FUT6, FUT9, FUZ, FXR2, FXYD4, FXYD5, FYCO1, FYN, FYRD1, FYTTD1, FZD1, FZD2, FZD3,
FZD4, FZD7, FZR1, G0S2, G2E3, G3BP1, G3BP2, G6PC3, GAA, GAB1, GABARAP, GABARAPL1, GABPA, GABPB1, GABPB2, GABRA1, GABRA2, GABRB1, GABRG1, GABRG2, GABRP, GABRR3, GAD1, GADD45A, GADD45B,
GADD45G, GADD45GIP1, GADL1, GAK, GAL3ST2, GALE, GALK2, GALM, GALNS, GALNT1, GALNT11, GALNT13, GALNT3, GALNT4, GALNT6, GALNT7, GALNTL6, GALP, GALR1, GALT, GAMT, GANAB, GANC, GAPDH, GAPDHS,
GAPT, GAPVD1, GAR1, GAREM1, GARIN2, GARIN6, GARNL3, GARS1, GART, GAS2, GAS2L2, GAS2L3, GASK1B, GAST, GATA1, GATA4, GATAD1, GATAD2A, GATAD2B, GATB, GATC, GATD1, GATD3B, GATM, GBA1,
GBF1, GBP3, GBP4, GBP5, GCA, GCAT, GCC1, GCC2, GCFC2, GCG, GCGR, GCH1, GCHFR, GCKR, GCLC, GCLM, GCM1, GCM2, GCN1, GCNT1, GCNT4, GCNT7, GCSAM, GCSAML, GCSH,
GDA, GDAP1, GDAP2, GDE1, GDF15, GDF5, GDF5-AS1, GDF6, GDF9, GDI2, GDPD1, GEM, GEMIN2, GEMIN4, GEMIN5, GEMIN6, GEMIN7, GEMIN8, GEN1, GET1, GET3, GET4, GFAP, GFM1, GFM2,
GFOD2, GFPT1, GFPT2, GFRA3, GFRAL, GGA1, GGA2, GGA3, GGCT, GGCX, GGH, GGPS1, GHDC, GHITM, GHR, GHRL, GHSR, GID4, GID8, GIGYF2, GIMAP1, GIMAP1-GIMAP5, GIMAP2, GIMAP5, GIMAP7,
GIN1, GINS1, GINS3, GINS4, GIP, GIPC1, GIPC2, GIPC3, GIPR, GIT2, GJA3, GJB4, GJC3, GK, GK2, GK5, GKAP1, GKN1, GLA, GLB1, GLB1L, GLB1L2, GLCCI1, GLCE, GLDN,
GLE1, GLG1, GLI1, GLI4, GLIPR1L1, GLIPR1L2, GLIPR2, GLMN, GLO1, GLOD4, GLOD5, GLP2R, GLRA3, GLRB, GLRX, GLRX3, GLRX5, GLS, GLS2, GLT6D1, GLT8D1, GLT8D2, GLTP, GLUD1, GLYATL1,
GLYATL2, GLYATL3, GLYR1, GMCL1, GMDS, GMEB2, GMFG, GMIP, GMNC, GMNN, GMPPA, GMPPB, GMPR, GMPR2, GMPS, GNA12, GNA13, GNA14, GNA15, GNAI2, GNAI3, GNAL, GNAO1, GNAQ, GNAT2,
GNB1, GNB1L, GNB4, GNB5, GNE, GNG10, GNG12, GNG14, GNG3, GNG4, GNG5, GNL2, GNL3, GNL3L, GNLY, GNMT, GNPAT, GNPDA1, GNPDA2, GNPNAT1, GNPTAB, GNPTG, GNS, GOLGA1, GOLGA2,
GOLGA3, GOLGA4, GOLGA5, GOLGA7, GOLGA8B, GOLGB1, GOLIM4, GOLM2, GOLPH3, GOLPH3L, GOLT1B, GON4L, GOPC, GORAB, GORASP2, GOSR1, GOSR2, GOT1, GOT2, GPA33, GPAA1, GPALPP1, GPAM, GPANK1, GPAT3,
GPATCH1, GPATCH11, GPATCH2, GPATCH2L, GPATCH3, GPATCH8, GPBP1, GPBP1L1, GPC1, GPC2, GPCPD1, GPD1, GPHN, GPHRB, GPI, GPKOW, GPN2, GPN3, GPR108, GPR137, GPR137B, GPR137C, GPR141, GPR146, GPR15,
GPR150, GPR157, GPR158, GPR15LG, GPR160, GPR176, GPR180, GPR21, GPR22, GPR31, GPR37, GPR37L1, GPR39, GPR52, GPR55, GPR65, GPR75, GPR78, GPR82, GPRASP3, GPRC5A, GPRC5B, GPRC5C, GPRIN2, GPT2,
GPX1, GPX4, GPX8, GRAMD1A, GRAMD1C, GRAMD2B, GRAP2, GRB2, GRB7, GREB1L, GRHL1, GRHL2, GRHPR, GRIA2, GRIA4, GRID2, GRID2IP, GRIFIN, GRIK5, GRIN2C, GRIP2, GRIPAP1, GRK1, GRK3, GRK4,
GRK5, GRM2, GRM4, GRM7, GRM8, GRN, GRPEL1, GRPEL2, GRWD1, GRXCR1, GRXCR2, GSAP, GSDMA, GSDMC, GSG1, GSG1L2, GSK3A, GSK3B, GSKIP, GSPT1, GSTA3, GSTA4, GSTCD, GSTM2, GSTM3,
GSTM4, GSTP1, GTF2A1, GTF2A1L, GTF2A2, GTF2B, GTF2E1, GTF2E2, GTF2F1, GTF2F2, GTF2H1, GTF2H3, GTF2H4, GTF2H5, GTF2I, GTF3A, GTF3C1, GTF3C2, GTF3C3, GTF3C4, GTF3C6, GTPBP1, GTPBP10, GTPBP2, GTPBP3,
GTPBP4, GTPBP6, GTPBP8, GTSE1, GUCA1A, GUCA1B, GUCA2A, GUCD1, GUCY1A2, GUCY1B1, GUF1, GUK1, GULP1, GUSB, GVQW3, GXYLT1, GYG2, GYS1, GYS2, GZF1, GZMB, GZMK, H1-2, H1-4, H1-6,
H2AC1, H2AC11, H2AC12, H2AC14, H2AC21, H2AC25, H2AC4, H2AC6, H2AX, H2AZ1, H2AZ2, H2BC1, H2BC11, H2BC15, H2BC17, H2BC21, H2BC26, H2BC3, H2BC4, H2BC5, H2BC9, H2BW1, H2BW2, H3-3A, H3C1,
H4C1, H6PD, HABP4, HACD1, HACD2, HACD3, HACE1, HACL1, HACL2, HADH, HADHA, HAGH, HAO1, HAPLN1, HAPSTR1, HARBI1, HARS1, HARS2, HAS2, HASPIN, HAT1, HAUS1, HAUS2, HAUS3, HAUS4,
HAUS5, HAVCR2, HAX1, HBA1, HBB, HBD, HBP1, HBS1L, HCAR2, HCFC1, HCFC1R1, HCFC2, HCN1, HCRTR1, HCRTR2, HDAC1, HDAC3, HDAC4, HDAC5, HDAC6, HDAC9, HDC, HDGF, HDGFL1, HDGFL2,
HDHD2, HDHD3, HDLBP, HEATR1, HEATR5A, HEATR5B, HEATR6, HEBP1, HECTD1, HECTD2, HECTD3, HECTD4, HECW2, HELB, HELQ, HELZ, HEMGN, HEMK1, HEMK2, HENMT1, HEPACAM, HEPACAM2, HEPH, HEPHL1, HERC1,
HERC3, HERC4, HERC5, HERPUD1, HERPUD2, HES1, HES2, HES4, HES6, HESX1, HEXA, HEXIM1, HEXIM2, HEY1, HEY2, HGD, HGH1, HHIP, HHLA1, HHLA2, HIBADH, HIBCH, HIF1A, HIGD1A, HIGD1C,
HIGD2A, HIGD2B, HIKESHI, HILPDA, HINFP, HINT1, HINT3, HIP1, HIPK1, HIPK2, HIPK3, HIRA, HIRIP3, HIVEP1, HJURP, HJV, HK2, HLA-DMA, HLCS, HM13, HMBOX1, HMBS, HMCES, HMCN1, HMG20B,
HMGA1, HMGA2, HMGB1, HMGB2, HMGCL, HMGCLL1, HMGCR, HMGCS1, HMGCS2, HMGN1, HMGN3, HMGN4, HMGXB3, HMGXB4, HMHB1, HMMR, HMOX2, HMSD, HNRNPA0, HNRNPA1, HNRNPA2B1, HNRNPA3, HNRNPAB, HNRNPC, HNRNPD,
HNRNPDL, HNRNPF, HNRNPH2, HNRNPH3, HNRNPK, HNRNPL, HNRNPLL, HNRNPM, HNRNPR, HNRNPU, HNRNPUL1, HNRNPUL2, HNRNPUL2-BSCL2, HOATZ, HOGA1, HOMER1, HOMER2, HOMER3, HOMEZ, HOOK2, HOOK3, HORMAD1, HOXB4, HOXB5, HOXB9,
HOXD1, HOXD8, HP1BP3, HPCA, HPCAL1, HPDL, HPF1, HPGDS, HPS1, HPS3, HPS4, HPS5, HPSE, HPX, HRCT1, HRH1, HROB, HS1BP3, HS2ST1, HS3ST3A1, HS3ST3B1, HSBP1, HSCB, HSD11B1, HSD11B1L,
HSD17B1, HSD17B10, HSD17B11, HSD17B12, HSD17B2, HSD17B3, HSD17B4, HSD17B7, HSDL1, HSDL2, HSF1, HSF2, HSF2BP, HSP90AA1, HSP90AB1, HSP90B1, HSPA12A, HSPA13, HSPA14, HSPA1A, HSPA1B, HSPA2, HSPA4, HSPA4L, HSPA5,
HSPA6, HSPA9, HSPB1, HSPB6, HSPBAP1, HSPBP1, HSPD1, HSPE1, HSPE1-MOB4, HSPH1, HTATIP2, HTATSF1, HTD2, HTR4, HTRA2, HTT, HUS1, HUS1B, HYAL3, HYCC1, HYCC2, HYDIN, HYI, HYOU1, HYPK,
IAH1, IARS1, IBA57, IBSP, IBTK, ICA1, ICA1L, ICAM1, ICAM2, ICAM3, ICAM4, ICE2, ICMT, ICOS, ID1, ID4, IDE, IDH1, IDH3B, IDH3G, IDI1, IER2, IER3IP1, IER5, IFFO2,
IFI16, IFI27L1, IFI35, IFI44, IFI44L, IFI6, IFIH1, IFIT5, IFITM1, IFITM2, IFITM3, IFNAR1, IFNGR1, IFNL1, IFRD1, IFRD2, IFT122, IFT140, IFT172, IFT20, IFT25, IFT27, IFT38, IFT43, IFT46,
IFT52, IFT54, IFT56, IFT57, IFT70A, IFT70B, IFT74, IFT80, IFT81, IFTAP, IGBP1, IGF1R, IGF2BP2, IGFBP7, IGFBPL1, IGFL1, IGFL2, IGFL3, IGFL4, IGHMBP2, IGHV1OR21-1, IGKC, IGKJ1, IGKJ2, IGKJ3,
IGKJ4, IGKV2D-40, IGKV4-1, IGKV5-2, IGLC1, IGLJ3, IGLV11-55, IGLV3-1, IGSF10, IGSF6, IGSF9, IGSF9B, IHO1, IKBIP, IKBKB, IKBKG, IKZF3, IKZF5, IL10, IL10RA, IL11, IL12A, IL12B, IL12RB1, IL12RB2,
IL15, IL17A, IL17F, IL17RA, IL17RB, IL17RD, IL18, IL18R1, IL18RAP, IL1R2, IL1RAP, IL1RAPL2, IL21, IL21R, IL23A, IL23R, IL24, IL27, IL27RA, IL2RA, IL32, IL36B, IL40, IL4I1, IL5,
IL5RA, IL6, IL6ST, IL7, IL7R, IL9, ILDR1, ILDR2, ILF2, ILF3, ILK, ILKAP, ILRUN, IMMP1L, IMMP2L, IMMT, IMPA1, IMPA2, IMPACT, IMPDH1, IMPDH2, IMPG1, INAFM1, INCENP, ING1,
ING2, ING3, ING4, ING5, INHA, INHBA, INKA1, INKA2, INO80, INO80B, INO80B-WBP1, INO80C, INO80E, INPP1, INPP4A, INPP4B, INPP5A, INPP5B, INPP5E, INPP5F, INPP5K, INSIG1, INSIG2, INSM2, INSR,
INSYN2A, INTS1, INTS10, INTS12, INTS13, INTS14, INTS15, INTS2, INTS3, INTS4, INTS5, INTS6, INTS7, INTS8, INTS9, INTU, INVS, IP6K1, IP6K2, IPCEF1, IPMK, IPO11, IPO13, IPO4, IPO5,
IPO7, IPO8, IPO9, IPPK, IQCB1, IQCC, IQCE, IQCF1, IQCF2, IQCF3, IQCF6, IQCH, IQCJ, IQCJ-SCHIP1, IQCM, IQCN, IQGAP1, IQGAP3, IRAK2, IRAK3, IRAK4, IRF2, IRF2BP1, IRF2BP2, IRF2BPL,
IRF9, IRGM, IRGQ, IRS1, IRS2, IRX5, ISCA1, ISCA2, ISCU, ISG15, ISG20L2, ISLR2, ISM1, ISM2, ISOC1, ISOC2, IST1, ISX, ISY1, ITCH, ITFG1, ITFG2, ITGA1, ITGA10, ITGA11,
ITGA2, ITGA2B, ITGA5, ITGA6, ITGA7, ITGAV, ITGB1, ITGB1BP1, ITGB2, ITGB3, ITGB3BP, ITGB8, ITIH5, ITK, ITLN2, ITM2C, ITPKB, ITPKC, ITPR1, ITPRID2, ITPRIPL2, ITSN1, ITSN2, IVD, IVNS1ABP,
IWS1, IZUMO1R, IZUMO2, IZUMO4, JADE3, JAG1, JAK1, JAKMIP1, JAKMIP2, JAM2, JAM3, JAML, JARID2, JAZF1, JCAD, JHY, JKAMP, JMJD1C, JMJD4, JMJD6, JMJD7, JMY, JOSD1, JOSD2, JPH1,
JPH2, JPH3, JPH4, JPT2, JRK, JRKL, JSRP1, JTB, JUN, JUNB, JUND, KANK2, KANK3, KANSL1L, KANSL2, KANSL3, KANTR, KARS1, KAT14, KAT2B, KAT5, KAT6A, KAT6B, KAT7, KATNA1,
KATNAL1, KATNAL2, KATNIP, KBTBD3, KBTBD4, KBTBD6, KBTBD7, KBTBD8, KCMF1, KCNA3, KCNAB1, KCNAB3, KCNB1, KCNC4, KCNE2, KCNH1, KCNH2, KCNH7, KCNH8, KCNIP4, KCNJ1, KCNJ14, KCNJ2, KCNJ5, KCNJ6,
KCNK1, KCNK18, KCNK2, KCNK5, KCNK6, KCNMB3, KCNMB4, KCNN1, KCNN4, KCNQ1, KCNQ2, KCNQ4, KCNQ5, KCNT2, KCTD1, KCTD10, KCTD11, KCTD12, KCTD13, KCTD14, KCTD16, KCTD18, KCTD19, KCTD2, KCTD20,
KCTD21, KCTD3, KCTD5, KCTD6, KCTD7, KCTD9, KDELR1, KDELR2, KDELR3, KDM1A, KDM1B, KDM2A, KDM2B, KDM3A, KDM4A, KDM4B, KDM4D, KDM5A, KDM5B, KDM6A, KDM7A, KDM8, KDR, KDSR, KHDC1,
KHDC1L, KHDC3L, KHDC4, KHDRBS1, KHDRBS2, KHK, KHSRP, KIAA0319, KIAA0319L, KIAA0513, KIAA0586, KIAA0753, KIAA0825, KIAA0930, KIAA1143, KIAA1191, KIAA1328, KIAA1549, KIAA1586, KIAA1614, KIAA1671, KIAA1755, KIAA1958, KIAA2013, KICS2,
KIDINS220, KIF11, KIF13A, KIF14, KIF15, KIF16B, KIF18A, KIF18B, KIF1B, KIF1C, KIF20A, KIF20B, KIF22, KIF23, KIF24, KIF26B, KIF27, KIF2A, KIF2B, KIF2C, KIF3A, KIF3B, KIF3C, KIF4A, KIF5B,
KIF5C, KIFAP3, KIFBP, KIFC2, KIN, KIZ, KLC2, KLC3, KLC4, KLF10, KLF11, KLF16, KLF2, KLF4, KLF6, KLHDC1, KLHDC10, KLHDC2, KLHDC3, KLHDC4, KLHDC8B, KLHL11, KLHL12, KLHL18, KLHL2,
KLHL20, KLHL22, KLHL23, KLHL24, KLHL26, KLHL27, KLHL29, KLHL3, KLHL32, KLHL38, KLHL4, KLHL40, KLHL42, KLHL5, KLHL7, KLHL8, KLK10, KLK12, KLK4, KLK6, KLLN, KLRG1, KMO, KMT2A, KMT2C,
KMT2D, KMT2E, KMT5B, KMT5C, KNL1, KNOP1, KNTC1, KPNA1, KPNA3, KPNA4, KPNA5, KPNA6, KPNA7, KPNB1, KPTN, KRABD1, KRABD2, KRABD3, KRCC1, KREMEN2, KRI1, KRIT1, KRR1, KRT10, KRT10-AS1,
KRT18, KRT222, KRT24, KRT25, KRT27, KRT32, KRT7, KRT78, KRT8, KRT9, KRTAP10-1, KRTAP10-10, KRTAP10-12, KRTAP10-2, KRTAP10-3, KRTAP10-5, KRTAP10-6, KRTAP10-9, KRTAP11-1, KRTAP12-1, KRTAP12-2, KRTAP12-3, KRTAP13-1, KRTAP19-1, KRTAP19-3,
KRTAP19-4, KRTAP19-5, KRTAP19-6, KRTAP19-7, KRTAP2-3, KRTAP2-4, KRTAP20-2, KRTAP20-4, KRTAP21-2, KRTAP23-1, KRTAP25-1, KRTAP3-2, KRTAP4-1, KRTAP4-4, KRTAP4-5, KRTAP4-6, KRTAP5-10, KRTAP5-9, KRTAP6-1, KRTAP6-2, KRTAP6-3, KRTAP8-1, KRTAP9-1, KRTAP9-8, KRTCAP2,
KRTDAP, KSR1, KTI12, KTN1, KXD1, KYAT3, L1TD1, L2HGDH, L3HYPDH, L3MBTL1, L3MBTL2, L3MBTL4, LACC1, LACTB, LACTB2, LACTBL1, LAMA5, LAMB4, LAMC1, LAMC2, LAMP1, LAMTOR1, LAMTOR2, LAMTOR3, LAMTOR4,
LAMTOR5, LANCL2, LAP3, LAPTM4A, LARP1, LARP1B, LARP4, LARP4B, LARP7, LARS1, LARS2, LAS1L, LASP1, LAT2, LATS1, LATS2, LAX1, LAYN, LBHD1, LCA5L, LCE1B, LCE1F, LCE2A, LCE3E, LCE6A,
LCK, LCN1, LCN15, LCN6, LCOR, LCORL, LCP1, LCP2, LCT, LCTL, LDAF1, LDAH, LDHA, LDHAL6A, LDHC, LDHD, LDLRAD2, LDLRAP1, LECT2, LEF1, LEFTY2, LEMD2, LEMD3, LENG8, LEO1,
LEPR, LEPROT, LEPROTL1, LETM1, LETMD1, LEUTX, LGALS1, LGALS12, LGALS2, LGALS3BP, LGALS9, LGALSL, LGI1, LGI3, LGMN, LGR6, LGSN, LHFPL2, LHFPL3, LHFPL6, LHFPL7, LHPP, LHX3, LIAS, LIAT1,
LIFR, LIG1, LIG3, LIG4, LIM2, LIMA1, LIMCH1, LIMD1, LIMS1, LIN28A, LIN37, LIN52, LIN54, LIN7B, LIN7C, LINC02218, LINC02898, LINC02961, LINC03040, LINC03042, LINC03043, LINGO2, LINGO4, LIPA, LIPN,
LIPT1, LIPT2, LIX1L, LLGL2, LLPH, LMAN1, LMAN2, LMBR1, LMBRD1, LMBRD2, LMCD1, LMF1, LMF2, LMLN, LMNA, LMNB1, LMNB2, LMNTD1, LMO3, LMO4, LMO7, LMOD2, LMTK2, LNP1, LNPEP,
LNPK, LNX1, LOC102723971, LOC112694756, LOC114841037, LOC730098, LONP1, LONP2, LOX, LOXL2, LPAR1, LPAR2, LPAR6, LPCAT1, LPCAT4, LPGAT1, LPIN1, LPIN3, LPP, LPXN, LRAT, LRATD1, LRATD2, LRBA, LRCH1,
LRCH3, LRCH4, LRCOL1, LRIF1, LRIG2, LRIG3, LRIT3, LRMDA, LRP10, LRP12, LRP2, LRP2BP, LRP3, LRP5, LRP5L, LRP6, LRPAP1, LRPPRC, LRR1, LRRC1, LRRC14, LRRC23, LRRC24, LRRC25, LRRC27,
LRRC28, LRRC30, LRRC31, LRRC34, LRRC36, LRRC37A3, LRRC37B, LRRC40, LRRC42, LRRC43, LRRC45, LRRC46, LRRC47, LRRC49, LRRC4B, LRRC4C, LRRC52, LRRC57, LRRC58, LRRC59, LRRC61, LRRC63, LRRC69, LRRC7, LRRC72,
LRRC74B, LRRC75A, LRRC75B, LRRC8B, LRRC8D, LRRC8E, LRRC9, LRRCC1, LRRD1, LRRFIP1, LRRIQ1, LRRIQ3, LRRK1, LRRN2, LRRTM1, LRSAM1, LRTOMT, LRWD1, LSG1, LSM1, LSM10, LSM11, LSM3, LSM4, LSM5,
LSM7, LSM8, LSMEM1, LSMEM2, LSR, LTA4H, LTAP1, LTBP1, LTBP3, LTC4S, LTK, LTN1, LTO1, LTV1, LUC7L, LUC7L2, LUC7L3, LUZP1, LUZP2, LVRN, LXN, LY6K, LY75, LYAR, LYG2,
LYL1, LYN, LYPD5, LYPLAL1, LYRM2, LYRM4, LYRM7, LYRM9, LYSMD1, LYSMD3, LYST, LYVE1, LZIC, LZTFL1, LZTR1, LZTS3, M1AP, M6PR, MAB21L1, MACC1, MACF1, MACO1, MACROD1, MACROD2, MACROH2A1,
MAD1L1, MAD2L1, MAD2L1BP, MAD2L2, MADCAM1, MADD, MAEA, MAEL, MAF1, MAFG, MAFK, MAGEB6B, MAGEF1, MAGEH1, MAGI1, MAGI2, MAGI3, MAGIX, MAGOH, MAGOHB, MAGT1, MAIP1, MAJIN, MAK, MALRD1,
MALT1, MAMDC4, MAML3, MAMSTR, MAN1A2, MAN1B1, MAN2C1, MANBA, MANBAL, MANF, MAP1B, MAP1LC3B, MAP1LC3B2, MAP1S, MAP2, MAP2K1, MAP2K2, MAP2K3, MAP2K4, MAP2K5, MAP2K7, MAP3K1, MAP3K10, MAP3K11, MAP3K12,
MAP3K13, MAP3K14, MAP3K19, MAP3K2, MAP3K20, MAP3K3, MAP3K5, MAP4, MAP4K1, MAP4K3, MAP4K5, MAP6D1, MAP7, MAP7D2, MAP7D3, MAP9, MAPDA, MAPK1, MAPK10, MAPK11, MAPK13, MAPK14, MAPK1IP1L, MAPK6, MAPK7,
MAPK8, MAPK8IP2, MAPK8IP3, MAPK9, MAPKAP1, MAPKAPK5, MAPKBP1, MAPRE1, MAPRE2, MAPRE3, MARCHF1, MARCHF2, MARCHF3, MARCHF4, MARCHF5, MARCHF6, MARCHF7, MARCHF8, MARCKSL1, MARCO, MARCOL, MARK3, MARK4, MARS2, MARVELD1,
MASP1, MASP2, MAST4, MASTL, MAT2A, MAT2B, MATCAP2, MATN3, MATR3, MAU2, MAVS, MAX, MAZ, MBD1, MBD2, MBD3, MBD3L1, MBD4, MBD5, MBD6, MBIP, MBLAC2, MBNL2, MBNL3, MBOAT1,
MBOAT2, MBTD1, MBTPS1, MBTPS2, MC1R, MC3R, MCAM, MCAT, MCCC1, MCCC2, MCEE, MCF2L, MCF2L2, MCFD2, MCL1, MCM10, MCM2, MCM3AP, MCM4, MCM6, MCM7, MCM8, MCMBP, MCOLN1, MCOLN2,
MCOLN3, MCPH1, MCRIP1, MCRIP2, MCRS1, MCTP1, MCTP2, MCTS1, MCU, MCUB, MCUR1, MDC1, MDFI, MDGA2, MDH1, MDH1B, MDH2, MDM2, MDM4, MDN1, MDP1, MDS2, ME1, ME2, ME3,
MEA1, MEAF6, MECOM, MECP2, MECR, MED1, MED10, MED11, MED12L, MED13, MED13L, MED14, MED15, MED17, MED18, MED19, MED20, MED21, MED22, MED23, MED24, MED25, MED26, MED27, MED28,
MED29, MED30, MED31, MED4, MED6, MED8, MED9, MEF2A, MEF2B, MEFV, MEGF10, MEGF8, MEGF9, MEIG1, MEIOSIN, MEIS1, MEIS2, MELK, MELTF, MEMO1, MEOX1, MEOX2, MEPCE, MEPE, MERTK,
MESD, MESP2, MET, METAP1, METAP2, METTL1, METTL13, METTL14, METTL15, METTL16, METTL18, METTL21A, METTL23, METTL24, METTL25, METTL25B, METTL26, METTL27, METTL2A, METTL2B, METTL3, METTL4, METTL5, METTL8, METTL9,
MEX3D, MFAP2, MFAP3, MFAP3L, MFF, MFN1, MFN2, MFSD1, MFSD11, MFSD2A, MFSD2B, MFSD6, MFSD8, MGA, MGAM, MGAM2, MGARP, MGAT1, MGAT2, MGAT3, MGAT4A, MGAT4B, MGAT4C, MGAT4D, MGLL,
MGME1, MGP, MGRN1, MGST2, MGST3, MIA, MIA-RAB4B, MIA2, MIA3, MIB1, MIB2, MICAL1, MICAL2, MICALL1, MICOS10, MICOS10-NBL1, MICU1, MICU2, MICU3, MIEF2, MIEN1, MIER1, MIER2, MIER3, MIF4GD,
MIGA1, MIGA2, MILR1, MIMS1, MINAR2, MINDY1, MINDY2, MINDY3, MINDY4B, MINK1, MINPP1, MIOS, MIPEP, MIPOL1, MIR1915HG, MIS12, MIS18A, MIS18BP1, MISFA, MISP, MISP3, MITD1, MIX23, MKI67, MKKS,
MKLN1, MKNK1, MKNK2, MKRN1, MKRN2, MKS1, MLC1, MLEC, MLF1, MLH1, MLH3, MLIP, MLKL, MLLT1, MLLT3, MLN, MLPH, MLX, MLXIP, MLXIPL, MLYCD, MMACHC, MMADHC, MMP10, MMP12,
MMP13, MMP19, MMP20, MMP24, MMP24OS, MMP26, MMP27, MMP3, MMP7, MMP8, MMRN1, MMRN2, MMUT, MNAT1, MNS1, MNT, MNX1, MOB1A, MOB1B, MOB3A, MOB3B, MOBP, MOCS2, MOCS3, MOGAT3,
MOGS, MOK, MON1A, MON1B, MON2, MORC2, MORC3, MORF4L1, MORF4L2, MORN1, MORN2, MORN3, MORN4, MORN5, MOSPD1, MOSPD2, MOV10L1, MOXD1, MPC1, MPC1L, MPC2, MPDU1, MPHOSPH10, MPHOSPH6, MPHOSPH9,
MPI, MPLKIP, MPND, MPO, MPP7, MPPE1, MPRIP, MPV17, MPV17L, MPV17L2, MPZL3, MR1, MRAS, MRC1, MRE11, MRFAP1, MRFAP1L1, MRGPRE, MRGPRX1, MRGPRX2, MRI1, MRLN, MRM1, MRM2, MRM3,
MRNIP, MROH1, MROH2A, MROH2B, MROH8, MROH9, MRPL1, MRPL10, MRPL12, MRPL13, MRPL14, MRPL15, MRPL16, MRPL17, MRPL18, MRPL19, MRPL2, MRPL20, MRPL21, MRPL22, MRPL27, MRPL3, MRPL30, MRPL32, MRPL33,
MRPL34, MRPL36, MRPL38, MRPL39, MRPL4, MRPL40, MRPL41, MRPL42, MRPL44, MRPL45, MRPL46, MRPL47, MRPL49, MRPL50, MRPL52, MRPL53, MRPL54, MRPL55, MRPL57, MRPL58, MRPL9, MRPS10, MRPS11, MRPS12, MRPS14,
MRPS15, MRPS16, MRPS17, MRPS18A, MRPS18B, MRPS18C, MRPS2, MRPS21, MRPS23, MRPS24, MRPS25, MRPS27, MRPS28, MRPS30, MRPS31, MRPS33, MRPS35, MRPS6, MRPS7, MRPS9, MRRF, MRS2, MRTFA, MRTO4, MS4A1,
MS4A13, MS4A15, MS4A2, MS4A3, MSANTD3, MSANTD4, MSGN1, MSH2, MSH3, MSH6, MSI2, MSL1, MSL2, MSL3, MSLN, MSMB, MSMO1, MSMP, MSRB2, MSRB3, MSS51, MST1, MST1R, MSTO1, MT1A,
MT1F, MT1X, MT2A, MTA3, MTARC2, MTBP, MTCH1, MTCH2, MTCL1, MTCL2, MTDH, MTERF1, MTERF2, MTERF3, MTERF4, MTF1, MTF2, MTFMT, MTFP1, MTFR1, MTFR2, MTG1, MTG2, MTHFD1, MTHFD1L,
MTHFD2, MTHFD2L, MTHFR, MTHFS, MTHFSD, MTIF2, MTIF3, MTM1, MTMR12, MTMR14, MTMR2, MTMR3, MTMR4, MTMR7, MTMR9, MTNAP1, MTOR, MTPN, MTR, MTRES1, MTREX, MTRF1L, MTRFR, MTRNR2L1, MTRR

Transcription factor: XBP1 (X-box binding protein 1)
